Organism: Mus musculus (genes given as human orthologs)
Source: Harmonizome dataset MPO Gene-Phenotype Associations
Set type: phenotype
Association: gene-phenotype associations from phenotyping studies of knockout mice
Measurement: association by various assays depending on phenotype

Genes (66):
- MYOCD (myocardin)
- RBPJ (recombination signal binding protein for immunoglobulin kappa J region)
- PTK2 (protein tyrosine kinase 2)
- NGFR (nerve growth factor receptor)
- FOXO1 (forkhead box O1)
- TBX1 (T-box transcription factor 1)
- MAPK7 (mitogen-activated protein kinase 7)
- MAP3K7 (mitogen-activated protein kinase kinase kinase 7)
- CXADR (CXADR cell adhesion molecule)
- PAX3 (paired box 3)
- MIB1 (MIB E3 ubiquitin protein ligase 1)
- SOX4 (SRY-box transcription factor 4)
- WASF2 (WASP family member 2)
- SMAD2 (SMAD family member 2)
- TFAP2A (transcription factor AP-2 alpha)
- POGLUT1 (protein O-glucosyltransferase 1)
- CCN1 (cellular communication network factor 1)
- NRP1 (neuropilin 1)
- PIK3CA (phosphatidylinositol-4,5-bisphosphate 3-kinase catalytic subunit alpha)
- NOTCH1 (notch receptor 1)
- TMEM100 (transmembrane protein 100)
- ELP1 (elongator acetyltransferase complex subunit 1)
- ACVRL1 (activin A receptor like type 1)
- ZFP36L1 (ZFP36 like 1 zinc finger CCCH-type)
- HIF1A (hypoxia inducible factor 1 subunit alpha)
- RDH10 (retinol dehydrogenase 10)
- FLT1 (fms related receptor tyrosine kinase 1)
- CCM2 (CCM2 scaffold protein)
- NKX2-5 (NK2 homeobox 5)
- TBXT (T-box transcription factor T)
- ITGA5 (integrin subunit alpha 5)
- DLL4 (delta like canonical Notch ligand 4)
- HDAC7 (histone deacetylase 7)
- EDNRA (endothelin receptor type A)
- FLT4 (fms related receptor tyrosine kinase 4)
- MEF2C (myocyte enhancer factor 2C)
- ENG (endoglin)
- SMAD5 (SMAD family member 5)
- TTN (titin)
- PNPLA6 (patatin like domain 6, lysophospholipase)
- PTPRJ (protein tyrosine phosphatase receptor type J)
- MYCN (MYCN proto-oncogene, bHLH transcription factor)
- TLL1 (tolloid like 1)
- MYC (MYC proto-oncogene, bHLH transcription factor)
- LMO2 (LIM domain only 2)
- FN1 (fibronectin 1)
- PXN (paxillin)
- KAT7 (lysine acetyltransferase 7)
- TGFB2 (transforming growth factor beta 2)
- KRIT1 (KRIT1 ankyrin repeat containing)
- ISL1 (ISL LIM homeobox 1)
- PRDM1 (PR/SET domain 1)
- CDH5 (cadherin 5)
- RASIP1 (Ras interacting protein 1)
- MED24 (mediator complex subunit 24)
- ZMIZ1 (zinc finger MIZ-type containing 1)
- VEGFA (vascular endothelial growth factor A)
- LEMD3 (LEM domain containing 3)
- KDR (kinase insert domain receptor)
- TDG (thymine DNA glycosylase)
- ECE1 (endothelin converting enzyme 1)
- TAL1 (TAL bHLH transcription factor 1, erythroid differentiation factor)
- WNK1 (WNK lysine deficient protein kinase 1)
- STK11 (serine/threonine kinase 11)
- SCX (scleraxis bHLH transcription factor)
- ETV2 (ETS variant transcription factor 2)

Gene list: abnormal dorsal aorta morphology
any structural anomaly of the paired arterial structures of the embryo that supplies each developing somite via efferent segmental arteries; the dorsal aortae articulate with the umbilical arteries, which return mixed blood to the villi of the chorion for reoxygenation (Mammalian Phenotype Ontology, MP_0004787)
Link: http://www.informatics.jax.org/searches/Phat.cgi?id=MP:0004787
